GO term: thiamine-containing compound metabolic process
Species: Schizosaccharomyces pombe
Database: Gene Ontology annotations
Description: The chemical reactions and pathways involving thiamine (vitamin B1), and compounds derived from it.
Identifier: GO:0042723
Synonyms: thiamin and derivative metabolic process; thiamin and derivative metabolism; thiamin-containing compound metabolic process; thiamine and derivative metabolic process; thiamine and derivative metabolism; thiamine-containing compound metabolism
Parent terms: is a sulfur compound metabolic process; is a pyrimidine-containing compound metabolic process
Child terms with annotated genes: thiamine metabolic process (8); thiamine diphosphate metabolic process (6); thiamine-containing compound biosynthetic process (8)
Aspect: biological process
Evidence codes: IEA electronic annotation

Genes annotated directly (1):
- tnr3 (thiamine diphosphokinase Tnr3/ Nudix hydrolase fusion protein): involved in, IEA

Further genes annotated to more specific terms (7):
- thi20 (phosphomethylpyrimidine kinase Thi20)
- pho4 (thiamine-repressible acid phosphatase Pho4)
- thi2 (thiamine thiazole synthase)
- thi201 (phosphomethylpyrimidine kinase Thi201)
- thi4 (bifunctional thiamine-phosphate dipyrophosphorylase/hydroxyethylthiazole kinase)
- SPOM_SPCC18B5.05C (phosphomethylpyrimidine kinase)
- nmt1 (4-amino-5-hydroxymethyl-2-methylpyrimidine phosphate synthase Nmt1)
